Organism: Drosophila melanogaster
Source: Alliance of Genome Resources curated wild-type expression

Genes expressed here (2):
- ct (cut): (embryonic stage 12, immunohistochemistry) PMID:1977661
- Root (Rootletin): (late embryonic stage, immunohistochemistry) PMID:26483560

Structure: desB neuron
Sensory neuron of the larval peripheral nervous system that innervates a dorsal external sense (des) organ. These neurons are found in the thoracic and abdominal segments, they are relatively ventral within the des cluster, posterior to desA (Dambly-Chaudiere and Ghysen, 1986).
Identifier: FBbt:00002000
Parent terms: is a larval intersegmental nerve sensory neuron; is a larval external sense organ sensory neuron
